Organism: Rattus norvegicus
Source: miEAA, GO Annotations indirect mature

microRNAs (4):
- rno-miR-145-5p
- rno-miR-27a-3p
- rno-miR-290
- rno-miR-542-3p

microRNA set: phosphatase binding (GO:0019902)
